Transcription factor: CAMTA1 (calmodulin binding transcription activator 1)
Species: Homo sapiens
Database: ChEA3, Enrichr query co-occurrence library
Content: the 300 genes that most often appear with the factor in gene lists submitted for enrichment analysis

Co-occurring genes (298):
NCOA3, HHAT, CHD6, NAV2, CADM1, ANK3, PXDN, CACNA1A, RORA, KCNMA1, AUTS2, AGAP1, CELF2, NRXN1, NFIB, MYT1L, IGF1R, FOXP1, PRKCB, MPP2, NFIA, TRAF3, GNAS, HOOK1, NRXN3,
TENM4, PDE4D, KALRN, PLPPR3, ANK2, NBEA, ZMIZ1, RERE, NCOR2, SHANK2, RBFOX1, PTPRN2, DDR2, PBX1, TCF7L2, DPYSL2, PTPRD, PRKCE, PRDM16, CNTNAP2, FRMD4A, CTDSP2, CADPS2, BACH2, ZFHX3,
CELSR1, LPP, DLGAP1, OPCML, ANK1, NEDD4L, TRIO, DOCK9, PSD3, PLCB1, KIF1B, SDK1, BHLHE40, ATXN1, LRIG1, KIF5C, DST, CASZ1, RPS6KA2, DLEC1, ITM2C, CREB5, ARID1B, ZEB2, NRCAM,
NCAM1, SLC8A1, CUX1, ZBTB20, EPHA4, PRKCA, ELMO1, PARD3, PIK3R1, NRXN2, APP, ANKS1B, CACNA1C, PPP3CA, HOOK2, PDE4DIP, NTM, AFF3, CACNA2D3, MRTFA, CNKSR3, MCF2L, PALLD, MAP1B, ATP1B1,
BCL11A, DNPEP, EGR1, HDAC4, SERPINB8, MACF1, PKN1, CDH13, JARID2, ITPR1, RTN4, PTP4A3, DAB1, DPP6, ASIC2, SORBS2, RYR2, FOS, DLGAP2, PLXNA2, JUN, RTN1, PDPK1, MBNL1, ADGRL2,
PARK7, SYT1, FYN, FOXO1, GSE1, DCLK1, ALCAM, ATP2B1, ABR, ERRFI1, TEAD1, ARHGAP26, NAV1, MAGI2, MSI2, CDH4, CSMD1, SYNE1, BCL11B, PCDH7, SOX5, METAP2, ARID5B, GNPDA1, MEF2C,
ERC2, SOX4, DIP2C, FOXO3, RUNX1, SETBP1, CELF4, ASAP1, ESRRG, ROBO1, FGFR1, ZFP36L1, GRIN2A, VAMP3, KIAA1217, FZD9, FGFR2, SORL1, AKT3, TXNIP, AURKB, HIVEP3, TPM1, MYO10, CAMK1D,
FRY, PITRM1, MYCBP2, SMAD3, PFKFB3, TIAM1, LRP1B, TRIM2, SEMA6D, RBFOX3, ZBTB16, FOXN3, CTNND2, DOCK4, PHACTR1, FANCA, CHD9, CREM, NCKAP5, ACTN1, PDE4B, IRS2, KIF26B, PRNP, NEGR1,
RBMS3, LGALS12, TSC22D1, MACROD2, CDK14, RABGAP1L, ACTB, SRGAP3, MYO5A, MAPT, SLCO3A1, WWOX, TANC2, MEIS2, GAS7, GABRB3, TNS3, CALM1, NFIX, MAP4K4, RAP1GAP2, NTRK2, POLR1G, ENC1, CRIM1,
TRPS1, PTPRG, TGFBR3, NR2F2, ESR1, PHACTR2, KLF6, PRXL2A, CDKN1A, ID3, NPAS3, ROBO2, PLPP3, LMO7, SLC12A5, CDK6, OXR1, ATP2B4, LPAR1, ANKRD11, GLS2, MAST4, NCALD, SH3PXD2A, ITSN1,
KIT, PCDHB16, LSAMP, EEF1A2, NOTCH1, PREX1, EPAS1, SMARCA2, STK39, DAAM1, SPRED2, CCND1, AKAP6, ATRNL1, RUNX1T1, KIF21B, ADGRL3, DNAJC6, TACC2, IQGAP2, KCNQ2, ATP8A1, SLC38A1, LRRFIP1, CCND2,
ETS1, AHNAK, TRAPPC9, MAML3, TENM2, CPEB4, SSBP3, FRYL, CTBP2, SGK1, YWHAZ, PLXNA4, COLEC11, CLTC, IGSF21, PCDHGA5, NFASC, FADS1, CYRIB, SMAD7, PRKAG2, TTYH3, MLF2
